Ventilatory Threshold
Homo sapiens, DisGeNET, all sources

UMLS: C4086945
Class: Sign or Symptom

Score below 0.1, mostly text-mined (10):
AMPD1, CD59, ACE, PTPRC, OPN1LW, ZMYM2, PAMR1, CRCP, DTL, RAB11FIP1
